# Rnaseh2c

Organism: Mus musculus
Source: miEAA, NPInter mature

microRNAs (4):
- mmu-miR-6395
- mmu-miR-138-5p
- mmu-miR-328-3p
- mmu-miR-22-3p
